ZNF878 (zinc finger protein 878)
Homo sapiens, ChEA3, ARCHS4 co-expression library

Content: the 300 genes whose expression follows the factor's most closely across public RNA-seq samples

Co-expressed genes (300):
CDY2B, CRIPTO, L1TD1, USP44, TERF1, DUXA, NPM1, PRAMEF4, MSH2, ZFP42, FOXR1, ZSCAN5B, PRAMEF11, KHDC1P1, POLR3G, PTGES3P3, ZNF735, PRAMEF25, SINHCAF, HELLS, C1DP2, AASS, NR6A1, KHDC1L, H2AZ1,
LEUTX, LDHB, NANOG, PRAMEF15, PHC1, UBE2C, PAICS, G3BP1, ABHD12B, RAN, MBD3L2, SKA3, HSP90AB1, MORF4L1, C1DP4, PRDM14, TFAM, WDHD1, TPRX2, TPRX1, HSPD1, CNMD, PRAMEF5, CCNB1, PRAMEF6,
PRAMEF22, PRR23B, DUXB, SALL4, TRIM71, UGP2, DNMT3B, HHLA1, MCM10, SKIL, UBTFL3, DCAF13, MAD2L1, DPRX, IDH1, SLC16A1, PRAMEF18, PRAMEF19, CXADR, BNIP3P17, SSB, SLC7A3, BAG4, XRCC5, CCNE1,
SNRPN, ZSCAN4, DPPA4, VSIG10, BUB1, VASH2, C13orf42, DPPA2, SRSF3, ZNF826P, CSE1L, PSMA2, ZNF723, NAE1, LSM12, OPTC, NAA15, PPP1CC, SET, EIF4E, NASP, ENAH, SRP9, ZNF679, RPL39L,
LSM5, DNA2, HMGB1, DLEC1P1, BEND3, OIP5, CCT8, CDC6, ZNF732, BCAT1, VRK1, SUPT16H, RFC3, SEPHS1, ANKRD18CP, VRTN, PPAT, ILF2, ZWILCH, GINS1, DCP2, CDC123, BUB1B, BRIX1, PSMA3,
CCDC138, RRM2, MCM3, CCT6A, DPPA3, ARGFX, PRPF40A, ABCE1, GTF2E1, TCP1, PARPBP, HMGB3, HMGN2P6, FLVCR1, HMMR, DDIAS, HSPA8, LIN28A, CDC25A, RBPMS2, DBF4, PSMA4, APELA, ZNF280A, CCNA2,
SMC2, PSAT1, ZNF121, SRSF10, PTGES3, MAPK1IP1L, ZIC2, ADH5, PRAMEF27, GMNN, MRPL50, PRAMEF20, PRDX3, ZNF281, HNRNPC, ZIM3, DEPDC1B, ORC1, UBE2G1, SPAG5, MBD3L5, DPPA3P2, MSH6, PAICSP7, ATIC,
CYCS, FBXO5, CRIPTO3, WDR75, SSU72L5, SUMO1, DCPH1, TSR1, EIF3M, NDUFAF4, FZD7, CD24, CKS2, STIL, NLGN4X, HJURP, DNAJA2, MRPL3, GRPR, ARL6IP1, HNRNPA1, KIF23, EEF1E1, NUDT15, MMADHC,
MTF2, CENPU, HLA-DPB2, LRR1, NUP35, PRAMEF26, CENPK, RMI1, KLF2P3, KNSTRN, DLGAP5, NT5DC4, ZNF649, TIMCC, CACYBP, RAD51AP1, PSMB5, ZWINT, HAUS1, ANP32E, AK4, SRSF6, MMS22L, CDCA2, RPSAP15,
HNRNPA2B1, SAAL1, PCNA, IPO5, IGF2BP3, DDX21, G2E3, QSER1, RRAS2, TMX1, MRPS9, GTPBP4, PRAMEF9, CCNC, UBE2N, SMC3, TMEM167A, PPIAP23, LIN28B, SNRPE, HSPA14, WNK3, TRIM59, BLM, KIF20B,
ELOVL6, NUP107, MAK16, DSCC1, RIF1, CENPE, ZNF670, DHX15, SUMO2, HAT1, CSNK2A2, KLF17, DTL, TMPO, MASTL, AURKB, HDAC2, GULP1, HNRNPCL3, NOP58, GTF2A2, DNAJA1, SALL2, FDFT1, NUDT21,
CEBPZ, STRBP, PSIP1, BRDT, UBTFL5, ZNF207, ZSCAN10, PPIL1, FABP5, MDH1, MRPL42, AMD1, ECT2, CHORDC1, RARS1, DPPA5, PIMREG, ZNF93, ZNF92, RAD54L, CPSF3, NANOGP8, AUNIP, BZW1, EXO1
